# XBP1 (X-box binding protein 1)

Organism: Homo sapiens
Source: ChEA3 tissue library, hematopoietic
Content: genes co-expressed with the factor in samples of this tissue

Co-expressed genes (300):
KCNAB2 PPP6R1 GNA15 ARHGEF2 GANAB APH1A SEC61A1 CHPF2 RPS24 FBXL19 DPP7 TPT1 SUN2 EEF2 RPL26 ST3GAL4 U2AF2 DGKZ MLC1 OS9 SURF4 SLC38A10 HNRNPL RALY MBOAT7
AKT1 SPNS2 CALR FUT7 TSC22D4 MAZ ZNF768 CLCN7 HNRNPUL1 ANAPC2 ARHGDIA GRK2 TMEM123 ZBTB12 P2RY8 SPN MSN MACROH2A1 RPL10A ESYT2 SLC75A1 EIF4H TNRC18 PRPF19 BLTP2
NOP9 TELO2 TMEM102 STT3B ITM2C EIF4A1 PKN1 SDF4 HNRNPK PRSS57 P4HB CHTF8 PLXND1 TBC1D9B PTBP1 INPPL1 GNB1 RPL39 ACADVL RPL22 RP3-431A14.4 ARHGAP4 DOCK2 TMED9 OSBPL5
KDM5C GNAI2 PIEZO1 DLG4 ACTR1B MTA1 RPL23AP42 LAMP1 PRRC2A SF3A2 PPAN-P2RY11 ETS2 PDIA3 ZNF598 SND1 SMIM17 SENP3 NRROS NELFB MAN2B1 ERF PARP10 CFL1 FAM78A GTF3A
RPL7A CSNK1G2 RPS4X NEURL4 ACTN4 SH3BP1 PPM1F PACSIN2 CIC HDAC10 TRAM1 HDGF H1-10 PDIA6 RPL11 LSM14B MTA2 HSPA5 ISY1-RAB43 MLEC BTBD2 UBTF RPS2P5 CCAR2 RPL6
PBX2 GRIK5 RASAL3 CHST11 IDH2 PBXIP1 HSP90B1 USP5 KHSRP SREBF2 TRAF7 CPXM1 ATXN7L3 UNC13D ATXN2L PDIA4 MAFK RALGDS DCAF15 EWSR1 MYH9 ATP6AP1 ACTG1 ADGRG5 MCL1
ANXA1 UBQLN1 CORO1A RAB5C KLF16 NUP210 CAPN1 MOGS TRIM28 USP20 CYBA TGOLN2 ANXA6 CCDC106 RPS8 SF1 FLNA PFN1 HNRNPUL2-BSCL2 DDX54 NUCB1 VIM RAB35 DAZAP1 ENSA
RASGRP2 RPL37 CPSF7 PTTG1IP SMG5 CITED2 SMARCD2 USP19 ZYX LZTS2 LRFN4 ACIN1 ZNF185 GRK6 TMEM259 CAPN15 NOP53 HYOU1 HNRNPUL2 CLIP2 FBRS PRR12 GRAMD4 RAB40C TBKBP1
TMEM129 RPS6KA4 CEBPA ESYT1 ZBTB22 NCKAP1L RAB44 ANKRD63 ADGRE5 TGFB1 LMF2 FURIN MGAT4B CCDC188 RPL37A SNRNP70 YKT6 SRRT CLEC11A PCBP1 NHERF1 TRBV8-2 CARD9 CEL EMB
SH3BP5L ABHD17A PKD1P1 ACAP3 WDR1 BAHCC1 PREB BRD2 CICP14 NUMA1 RAB32 TACC3 SART1 ZDHHC8 SBF1 RP11-958N24.1 LRRC59 CNOT3 RPL28 TLN1 CTC-281F24.5 LMNB1 FLII INO80E ATP2A2
UBE2E1 IMPDH1 RPL12 RP11-488L18.4 SYNGAP1 PFKP CFD AGPAT2 LEMD2 TXNDC5 EIF4G1 SLC17A9 ARHGAP45 WDR5 LENG8 AP1B1 TMEM164 CDC50A SSH3 CHD3 SZRD1 MPO ILF3 ATF4 NOTCH1
LIMD2 COL4A5 IER2 ACTR2 DDOST STAC3 ARRB1 PTK2B SF3A1 RPS2 RPS6KA1 SSBP4 FERMT3 RPL27A RP11-1212A22.1 TRGC1 TAGLN2 DENND3 RPS7 INPP5D SMARCB1 MYO1G CLSTN1 MARK2 EFHD2
